Organism: Homo sapiens
Source: Harmonizome dataset Pathway Commons Protein-Protein Interactions
Set type: interacting protein
Association: protein-protein associations from low-throughput or high-throughput protein-protein interaction data
Measurement: association by data aggregation

Genes (72):
- ACAD11 (acyl-CoA dehydrogenase family member 11)
- TUBB2B (tubulin beta 2B class IIb)
- TTC1 (tetratricopeptide repeat domain 1)
- IQGAP1 (IQ motif containing GTPase activating protein 1)
- CNOT1 (CCR4-NOT transcription complex subunit 1)
- CCT5 (chaperonin containing TCP1 subunit 5)
- DCTN1 (dynactin subunit 1)
- ACOT8 (acyl-CoA thioesterase 8)
- TUBA4A (tubulin alpha 4a)
- CCT8 (chaperonin containing TCP1 subunit 8)
- TCP11L1 (t-complex 11 like 1)
- DNM2 (dynamin 2)
- AGPS (alkylglycerone phosphate synthase)
- TYSND1 (trypsin like peroxisomal matrix peptidase 1)
- MAP2K2 (mitogen-activated protein kinase kinase 2)
- ONECUT1 (one cut homeobox 1)
- TUBB2A (tubulin beta 2A class IIa)
- PEX19 (peroxisomal biogenesis factor 19)
- CCT7 (chaperonin containing TCP1 subunit 7)
- PEX16 (peroxisomal biogenesis factor 16)
- TUBB6 (tubulin beta 6 class V)
- GSTK1 (glutathione S-transferase kappa 1)
- CAT (catalase)
- EHHADH (enoyl-CoA hydratase and 3-hydroxyacyl CoA dehydrogenase)
- PEX2 (peroxisomal biogenesis factor 2)
- PTGR3 (prostaglandin reductase 3)
- TUBA1B (tubulin alpha 1b)
- FAR1 (fatty acyl-CoA reductase 1)
- CCT2 (chaperonin containing TCP1 subunit 2)
- HSD17B4 (hydroxysteroid 17-beta dehydrogenase 4)
- PEX7 (peroxisomal biogenesis factor 7)
- PEX14 (peroxisomal biogenesis factor 14)
- PECR (peroxisomal trans-2-enoyl-CoA reductase)
- ATAD1 (ATPase family AAA domain containing 1)
- CRAT (carnitine O-acetyltransferase)
- TUBB3 (tubulin beta 3 class III)
- TUBA1A (tubulin alpha 1a)
- ECI2 (enoyl-CoA delta isomerase 2)
- TUBB4B (tubulin beta 4B class IVb)
- KIF11 (kinesin family member 11)
- DYNC2H1 (dynein cytoplasmic 2 heavy chain 1)
- ABCD3 (ATP binding cassette subfamily D member 3)
- RICTOR (RPTOR independent companion of MTOR complex 2)
- PEX1 (peroxisomal biogenesis factor 1)
- HNF4A (hepatocyte nuclear factor 4 alpha)
- TUBB4A (tubulin beta 4A class IVa)
- CCT4 (chaperonin containing TCP1 subunit 4)
- ARHGEF2 (Rho/Rac guanine nucleotide exchange factor 2)
- CCT6A (chaperonin containing TCP1 subunit 6A)
- IMPDH2 (inosine monophosphate dehydrogenase 2)
- TUBB (tubulin beta class I)
- TUBB8 (tubulin beta 8 class VIII)
- TUBG2 (tubulin gamma 2)
- CNP (2',3'-cyclic nucleotide 3' phosphodiesterase)
- LRPPRC (leucine rich pentatricopeptide repeat containing)
- TCP1 (t-complex 1)
- PEX12 (peroxisomal biogenesis factor 12)
- GNPAT (glyceronephosphate O-acyltransferase)
- UBC (ubiquitin C)
- DECR2 (2,4-dienoyl-CoA reductase 2)
- PEX10 (peroxisomal biogenesis factor 10)
- PEX3 (peroxisomal biogenesis factor 3)
- PEX13 (peroxisomal biogenesis factor 13)
- HSDL2 (hydroxysteroid dehydrogenase like 2)
- PEX5 (peroxisomal biogenesis factor 5)
- LONP2 (lon peptidase 2, peroxisomal)
- DYNC1H1 (dynein cytoplasmic 1 heavy chain 1)
- ECH1 (enoyl-CoA hydratase 1)
- ACOX1 (acyl-CoA oxidase 1)
- DNM1L (dynamin 1L)
- HACL1 (2-hydroxyacyl-CoA lyase 1)
- IQGAP2 (IQ motif containing GTPase activating protein 2)

Gene list: DHRS4
dehydrogenase/reductase (SDR family) member 4.  (NCBI Entrez Gene Database, 10901)
Link: http://www.ncbi.nlm.nih.gov/gene/10901
